Organism: Caenorhabditis elegans
Source: Alliance of Genome Resources disease annotations
Evidence codes: IEA electronic annotation

Associated genes (1):
- tbcd-1 (Tubulin-specific chaperone D): implicated via orthology, IEA based on TBCD (Hsa), Tbcd (Dme)

Disease: early onset progressive encephalopathy with brain atrophy and thin corpus callosum
An autosomal recessive intellectual developmental disorder characterized by onset at birth or in infancy of developmental delay, intellectual disability, seizures, secondary hypomyelination, cerebral atrophy, and thin corpus callosum that has material basis in homozygous or compound heterozygous mutation in the TBCD gene on chromosome 17q25.
Identifier: DOID:0070423
Synonyms: EARLY-ONSET PROGRESSIVE DIFFUSE BRAIN ATROPHY-MICROCEPHALY-MUSCLE WEAKNESS-OPTIC ATROPHY SYNDROME; PEBAT; TBCD-related condition; TBCD-RELATED DISORDERS
Parent terms: is a autosomal recessive intellectual developmental disorder; is a Atrophy; is a Nervous System Malformations
